microRNA set: GO0001530 lipopolysaccharide binding
Species: Homo sapiens
Database: miEAA, miRWalk GO mature

microRNAs (24):
- hsa-let-7i
- hsa-let-7i-5p
- hsa-miR-1-3p
- hsa-miR-125b-5p
- hsa-miR-146a-5p
- hsa-miR-150-5p
- hsa-miR-16-5p
- hsa-miR-185-5p
- hsa-mir-186
- hsa-miR-186-5p
- hsa-miR-197-3p
- hsa-miR-21-5p
- hsa-miR-214-3p
- hsa-miR-22-3p
- hsa-miR-223-3p
- hsa-miR-25-3p
- hsa-miR-324-5p
- hsa-miR-331-3p
- hsa-miR-335-5p
- hsa-miR-615-3p
- hsa-miR-744-5p
- hsa-miR-877-3p
- hsa-miR-92a-3p
- hsa-miR-96-5p
